# PMC9290241-13058 2022 1547 MOESM2 ESM.xlsx-Foglio1-Supplementary Table S1 Differentially Expressed Transcripts In Common Between EPZ- And MI-2-treated MCF-7 Cells MITF

Organism: Homo sapiens
Source: Enrichr library Rummagene transcription factors
Set type: gene sets mined from supplementary tables of open-access papers
Resource: https://rummagene.com/

Genes (690):
FTH1, CDC42EP1, OTULINL, TKT, SUN2, GATA2, HEY2, RND3, DRAP1, TMEM45B, ESPN, UBE2S, SEMA3F, SLC29A4, LY6D, CGN, TMEM106B, P2RX2, GALK1, GALE, HMGN3, CMBL, TRIB1, EEIG2, JUNB,
PLCD3, LMNB2, PLEKHM2, NRP1, ZNF490, LRCH3, B4GALT5, TRIM14, SYT12, PFKFB3, SLC38A1, TOM1L1, P4HA2, FASN, SESN1, SH3BP5, HES1, BMERB1, CDC42EP3, CHTOP, PTGR1, PLAU, MAPKAPK2, ALS2CL, PABPC4L,
CCDC14, NSMAF, FOXO6, JUN, FAM171A1, COMTD1, MIPEP, SLC30A3, TMEM64, CYTH3, LHX2, QPRT, GPR153, ELAPOR1, PKIB, SCCPDH, CDC20, CTSB, TTC9, ADI1, SH2D5, ATP8A1, STARD13, TNFAIP2, SPOPL,
S1PR3, MAT2B, EPM2AIP1, TSTD2, HPDL, TNNT1, SGMS1, IL6R, KCNJ8, B4GALNT1, PRTG, PPARG, PCDHB13, SP140, GALNT6, ZFP36, TNFRSF21, STC1, SAT1, LOXL2, FZD4, LOXL1, UGT2B11, ALCAM, RGS16,
RAMP3, TUBB2B, EEIG1, EGR1, ANXA6, PITPNM1, SYT17, ETNK2, DCDC2, FRYL, ITPRIPL2, OTUD1, ELOVL2, SRF, GSTT1, SPOP, TSPAN15, NCLN, DST, CASKIN1, GLUD2, PKN1, PADI2, ASPNAT, MSX2,
ARRDC4, ELF1, HHEX, TNIK, ACHE, SBNO2, ARPC1B, RMND5A, NT5E, BRD8, DDX21, SLC35E2A, UNC5A, KIFC3, ZSWIM5, TRIM45, TLE2, ANKRD26, ZG16B, DDX39B, GPR37L1, KCNN4, TFEB, AKAP5, TNFRSF12A,
TH, NEMF, MYO5C, ABCC3, FHL2, MYH9, SMAD3, PPP1R15A, RGS19, CLIP4, ARHGEF10L, SPRY4, RHOD, IFITM1, UGT2B10, ACKR3, MAP7D1, NOL6, PLK3, PYGL, LXN, IFT80, EBAG9, MOB3C, MYB,
ZBTB46, WNT5A, RNF32, CA12, NRCAM, LITAF, SP6, LDLRAD4, JUND, FLII, AEN, CYP24A1, SGK3, CALM1, FSCN1, PIM3, VPS36, NIPAL2, DAB2IP, ZNF518A, GIT1, ZNF117, TIMP2, MME, HELZ2,
LY6E, SYPL1, CRABP2, NCOR2, RPS6KA3, PLOD3, SLC6A8, PIK3R3, BRI3, CERK, SPIN4, NHERF1, TOP2B, PPIP5K2, NKD2, ARHGEF25, RCC1, TXNIP, ZFP30, CXCL12, HOMER3, ANLN, SLC52A1, ENO2, LIMK1,
SERPINE2, SFXN2, PPM1L, DIRAS1, FIGN, B4GALT2, CENPA, AGR2, HCAR1, ITGB6, PCDHB8, LYSMD4, NR1D1, EPB41L4B, CYP2J2, PTPRS, GLCCI1, PDLIM7, SLC35A5, EFHC1, RAB11FIP5, PCDHGB1, TMEM132A, VEGFA, STX1A,
ZNF708, SEMA3C, CPNE7, RAI14, P2RY2, KIF5C, SCUBE2, SEL1L3, ESR1, AQR, B3GALNT1, G6PD, RASGRP1, AMPD2, STRA6, SLC29A1, PISD, NOTCH1, CHCHD10, RUNX2, GULP1, UGT2B7, SOCS2, CGGBP1, ENC1,
NSMF, SLC12A8, ST6GALNAC4, ZYX, UTRN, ICAM1, CHD5, PIM1, RNF157, MMP15, BCAR1, SACK1D, NECAB1, MIDN, IFRD1, ID3, DYRK2, DUSP1, LHFPL2, PPP1R3C, ITPK1, RHOBTB1, GDF15, CAMKK1, PMP22,
KTN1, VAT1, KIF1A, RPL12, NQO1, ZNF732, MEIS1, MRC2, CDR2L, UGT2B28, FSTL3, JAK2, TRPS1, GPC6, DAAM1, TRAF3, DDIT3, CPLANE1, EPHA2, WLS, ANO7, FN1, MAFG, SMOX, ECHDC1,
CDKN1A, IER2, TYRO3, PNP, CA5B, TSPAN9, CCN5, COL12A1, BCL9L, NBN, ALDH1A3, CAPN9, ANKRD52, SLC35E2B, ETS2, RARG, SMTNL2, SYTL5, EVL, NEDD9, TMEM18, NTN4, RAP1GAP2, COLGALT1, TUBB3,
RAB30, ADRA2C, ALDH3B1, ELF3, TUBB6, SLC35A1, GSTZ1, TRIM7, ADORA2B, LANCL2, SLC7A5, RCOR2, TFF3, HPGD, ITGA3, MICAL2, ENPEP, BACE2, SIGMAR1, KLHL13, LAMB3, IGSF1, LRP8, BHLHE40, PSCA,
GREB1L, CEBPB, NDRG4, UGT2B4, TGFBI, NGEF, PHLDA2, CA11, CTSV, MAP2K6, PITPNM3, GLUD1, MCCC2, EPAS1, ARID4A, ARRDC3, LSR, AHRR, TCF3, MBOAT7, SEMA6B, GPR87, DECR1, MALL, IFFO2,
CCDC50, SPRED1, UGT2B17, CREG1, PPP1R18, PIK3R1, FBXO32, MB, GFRA1, VASN, SEMA3B, HSPG2, MLF1, SYCP2, NCAM2, PDZD4, SAP30, ZNF728, CD22, MMD, TGFBR2, BAZ2B, RBM39, SHH, SORL1,
TGM2, GNG4, DUSP2, CD9, NR2F6, SCNN1A, EGFL7, ALDH4A1, CKAP4, FZD7, SH3PXD2B, PARP12, PLIN2, IFITM3, CCDC85B, TM7SF2, DDR1, POF1B, FREM2, LAD1, YAP1, ELOVL5, NOTCH3, PRR7, FAR1,
LMTK2, SPSB1, TFPT, HSPB8, HOXA13, TIMP3, UBA5, BAIAP3, PPIF, RERG, MTMR11, THBD, CCDC170, SPHK1, TMBIM1, DHRS2, LAMC1, CLCF1, JAG2, DTWD1, CDC25B, MAP3K14, RNF114, GALNT14, CTSL,
UPP1, ABCA1, CYP26B1, PLCB4, MRFAP1L1, ZNF880, AGPAT2, CGREF1, ZNF718, SPNS2, IGFBP3, PGR, MYH14, ZNF595, PMAIP1, RNF145, EPHB2, YPEL1, FAM111A, ADAM15, GADD45A, DHRS3, MDK, KRT80, CORO1A,
UBE2C, CA8, WNT7B, FBXL17, STEAP3, ZNF90, GAA, AURKA, GPRIN1, TUBB2A, CLIC4, CRIM1, ERRFI1, DTWD2, OLFM2, NES, IER3, MYBL1, KDM4A, IRF5, KCNG1, CERCAM, WDR1, MID1IP1, DSP,
NEIL2, AQP3, PLCB3, SYTL4, SLC9A1, CAP2, SH3BP1, IER5, DBN1, SLC4A10, ALG13, MRFAP1, EGLN3, TMED8, RNF144B, RASGEF1A, UGT2B15, NR2F2, LMBR1, ASS1, GPER1, TPBG, TRIM59, CTSH, BCAP29,
CSF1, GATAD2A, RNF223, BCAM, DUSP5, SCRIB, LRFN1, PRPF3, RRAGD, EPHA7, ZNF716, TUBE1, RMND1, INF2, DFFA, SELENBP1, TRIM16L, RFX5, AKR1B15, SP140L, ELP3, MAP1B, CCDC85C, THBS1, PTPN13,
DDX17, UFC1, DMPK, PPP6R1, SH3KBP1, SNX1, PLK1, CTPS1, NAPEPLD, TCOF1, KLF13, ABCA3, CNN2, PCDHB14, SSBP4, TRAF4, LAMA5, TCEA2, LRRC3, WIPF1, RELT, BDKRB2, SBK1, L1CAM, DNAAF1,
FURIN, PLXND1, ZNF248, KLK6, PLEKHO1, TMPRSS4, SIDT1, TTC6, HSPA1B, KLHL5, S100A9, ADCY7, BAIAP2L1, WDR19, CREB3L4, NRIP1, CA2, LTB4R2, ISYNA1, ADCY5, AGR3, RASD1, ATP2B4, SHB, CACNB3,
MEX3A, SQSTM1, INSR, HECTD2, ITPR2, EGFR, INPP4B, DNAJB1, IER5L, ORAI2, LARP7, C8orf44-SGK3, TRPM7, B4GALT1, TIA1, CCL28, DBNDD1, TSKU, SACK1A, LINGO1, ACTB, FADS1, FNDC3B, PSAP, ABCB4,
ADA, NCKAP5, NEK7, MAN1C1, UBQLN4, PDE5A, KREMEN2, RSPRY1, NAV1, TRIM16, TXNRD1, TMPRSS2, COL1A1, NPHP3, TUBA4A, ISOC1, ZNF726, PKD1L2, CBFA2T3, SEMA4F, PCLO, RABEP2, MXD1, AKR1B10, F12,
BEND7, SREK1, CRNKL1, SLC52A2, SLC24A3, TRIM47, GRB7, RAB6B, ZC3H12A, FOSL2, CTSD, TGFB1, FLNA, SLC12A2, MGLL

Study: PMC9290241
